# Hemorrhage during pregnancy; childbirth and postpartum

Organism: Homo sapiens
Source: Enrichr library PheWeb 2019
Set type: genes mapped to variants associated with a trait
Resource: http://pheweb.sph.umich.edu/

Genes (11):
- MTHFD1L (methylenetetrahydrofolate dehydrogenase (NADP+ dependent) 1 like)
- HS6ST1 (heparan sulfate 6-O-sulfotransferase 1)
- SLC8A1 (solute carrier family 8 member A1)
- LSP1P1 (LSP1 pseudogene 1)
- KLHL1 (kelch like family member 1)
- SLC9A1 (solute carrier family 9 member A1)
- MICU2 (mitochondrial calcium uptake 2)
- PKIA (cAMP-dependent protein kinase inhibitor alpha)
- PPP2R5A (protein phosphatase 2 regulatory subunit B'alpha)
- PACC1 (proton activated chloride channel 1)
- WSCD2 (WSC domain sialate O sulfotransferase 2)
